GO term: mast cell degranulation
Species: Sus scrofa
Database: Gene Ontology annotations
Description: The regulated exocytosis of secretory granules containing preformed mediators such as histamine, serotonin, and neutral proteases by a mast cell.
Identifier: GO:0043303
Synonyms: mast cell granule exocytosis
Parent terms: is a lysosome localization; is a leukocyte degranulation; is a establishment of organelle localization; part of mast cell activation involved in immune response; part of mast cell mediated immunity
Child terms with annotated genes: serotonin secretion by mast cell (1); histamine secretion by mast cell (1)
Aspect: biological process
Evidence codes: IBA biological aspect of ancestor; IEA electronic annotation; ISS sequence or structural similarity

Genes annotated directly (5):
- GRP (gastrin releasing peptide): involved in, ISS; IEA
- CHGA (chromogranin A): involved in, IEA; ISS
- GPR15LG (G protein-coupled receptor 15 ligand): involved in, ISS; IEA
- CLNK (cytokine dependent hematopoietic cell linker): involved in, IBA; IEA
- KIT (KIT proto-oncogene, receptor tyrosine kinase): involved in, ISS

Genes annotated directly: involved in, IEA (4):
FCER1A GNAQ RAB44 SCN11A

Further genes annotated to more specific terms (1):
- SLC18A2 (solute carrier family 18 member A2)
